Organism: Schizosaccharomyces pombe
Source: Gene Ontology annotations
Aspect: biological process
Evidence codes: IBA biological aspect of ancestor

Genes annotated directly: involved in, IBA (4):
- efc25 (Ras guanine nucleotide exchange factor efc25)
- ras1 (GTPase Ras1)
- SPOM_SPAC16E8.13 (ubiquitin-protein ligase E3)
- ste6 (RasGEF Ste6)

GO term: Ras protein signal transduction
An intracellular signaling cassette in which a small monomeric GTPase of the Ras subfamily relays a signal.
Identifier: GO:0007265
Synonyms: Ras mediated signal transduction
Parent terms: is a small GTPase-mediated signal transduction
